Organism: Homo sapiens
Source: Enrichr library OMIM Disease
Set type: genes associated with a disease
Resource: http://www.omim.org/downloads

Genes (28):
- AKT1 (AKT serine/threonine kinase 1)
- ATM (ATM serine/threonine kinase)
- BARD1 (BRCA1 associated RING domain 1)
- BCPR
- BRCA2 (BRCA2 DNA repair associated)
- BRCA3
- BRCATA
- BRCD1 (cancer, familial, with in vitro radioresistance)
- BRCD2
- BRIP1 (BRCA1 interacting DNA helicase 1)
- CASP8 (caspase 8)
- CDH1 (cadherin 1)
- CHEK2 (checkpoint kinase 2)
- ESR1 (estrogen receptor 1)
- HMMR (hyaluronan mediated motility receptor)
- KRAS (KRas proto-oncogene, GTPase)
- NQO1 (NAD(P)H quinone dehydrogenase 1)
- PALB2 (partner and localizer of BRCA2)
- PHB1 (prohibitin 1)
- PIK3CA (phosphatidylinositol-4,5-bisphosphate 3-kinase catalytic subunit alpha)
- PPM1D (protein phosphatase, Mg2+/Mn2+ dependent 1D)
- RAD51 (RAD51 recombinase)
- RAD54L (RAD54 like)
- RB1CC1 (RB1 inducible coiled-coil 1)
- SLC67A1 (solute carrier family 67 member 1)
- TP53 (tumor protein p53)
- TSG101 (tumor susceptibility 101)
- XRCC3 (X-ray repair cross complementing 3)

Gene set: breast cancer
